Organism: Nakaseomyces glabratus CBS 138
Source: Gene Ontology annotations
Aspect: cellular component
Evidence codes: IEA electronic annotation

Genes annotated directly: located in, IEA (19):
CAGL0D04620g, CAGL0F01397g, CAGL0F06391g, CAGL0G03047g, CAGL0G07359g, CAGL0H00891g, CAGL0H03553g, CAGL0H09438g, CAGL0I02464g, CAGL0I04422g, CAGL0I08899g, CAGL0J01089g, CAGL0J08888g, CAGL0K05731g, CAGL0K06325g, CAGL0L04136g, CAGL0M07898g, CKA2, TEM1

Further genes annotated to more specific terms (4):
CAGL0G02805g, CAGL0H01639g, CAGL0H07535g, CAGL0K08954g

GO term: mitotic spindle pole body
The microtubule organizing center that forms as part of the mitotic cell cycle; functionally homologous to the animal cell centrosome.
Identifier: GO:0044732
Parent terms: is a spindle pole body
Child terms with annotated genes: half bridge of mitotic spindle pole body (4); inner plaque of mitotic spindle pole body (3); outer plaque of mitotic spindle pole body (1); old mitotic spindle pole body (8); new mitotic spindle pole body (4)
